Transcription factor: REXO4 (RNA exonuclease 4)
Species: Homo sapiens
Database: ChEA3 tissue library, adipose
Content: genes co-expressed with the factor in samples of this tissue

Co-expressed genes (300):
MYDGF, WDR5, CCDC137, NTMT1, SEC13, LMAN2, ENTR1, FBXW9, RRS1, TMEM115, BLOC1S4, WDR46, MPG, SIRT6, CHST10, GEMIN7, ZMYND19, RIC8A, SLC35B2, CANT1, ZNF408, SPINDOC, NHP2, DOHH, MRM1,
SSR4, SLC35A2, TMEM250, CBX8, DDOST, CDK4, P4HB, ZNF581, TWNK, LRRC42, SWI5, TBL2, POP7, SIGMAR1, SMARCB1, CHID1, SLX9, KTI12, YIF1A, AP2S1, TOR1A, CENPS, RPL8, PRMT6, CPLANE2,
PUF60, SPRN, SEC61A1, KPTN, ZNF784, PRELID1, HSBP1, CTU1, CCNE1, CUTA, RPL36, ALG2, COLGALT1, ELK1, FKBPL, DYNLT2B, TSPAN17, NAT14, SEC61B, PHF23, CCDC71, MYPOP, IFI27L2, CLTA, ZNF239,
FAM53A, TMEM79, ETHE1, YKT6, ERGIC1, DNAAF2, MANF, MLST8, UQCC4, ALG1, MAP2K2, AP1S1, SHMT2, RPS2, PRDX4, AHCY, B3GALT6, FDX2, EIF4EBP1, SPSB2, TRAF7, PPP1R14B, DPM2, LRRC59, NXT1,
BEX3, RPL26L1, IRAK1, PREP, DRAP1, RAB34, PGAM1, FARSA, DNAAF5, RAN, BAX, COMMD5, RNF113A, VARS1, NT5DC2, SURF2, WRNIP1, RPS2P5, GFUS, PDLIM4, SOX12, REXO2, VKORC1, CCT7, ADAT3,
WRAP53, DNLZ, NRSN2, YIF1B, B3GAT3, UBL4A, TMED9, BOP1, SERPINH1, SARS1, ZNF668, RPUSD1, SCYL1, TSEN34, EFNA4, UBL7, TADA3, MIF, HOMER3, PTPA, FIBP, DPCD, SNRPC, MSL3B, SDHAF1,
PSMG3, CHMP1A, RPS5, SSR2, MRGBP, EIF5A, TRAF2, RAE1, TMEM177, PRPF19, SLC27A4, RPS19, SUMF2, NUFIP1, EIF3F, CUEDC2, SPATC1L, JPT1, JOSD2, CCT3, MAD2L2, RPL18, AJM1, KCTD5, TEKTIP1,
GMPPA, AIP, PTDSS2, OAZ1, AC004967.7, CLP1, NIP7, NICOL1, ERGIC3, OSTC, HSPBP1, ANKRD34A, ITM2C, KCTD17, JAGN1, COMT, MINPP1, MRPL28, GPX7, EIF3I, SLC39A7, EMD, YIPF2, ATAD3A, TLCD3A,
S100A16, TAX1BP3, KLF16, NOC2L, PSMD3, METTL13, PLOD3, TXNDC17, DDA1, PSMB5, SSR4P1, MAD2L1BP, SLC25A38, CBR1, SPATA2, PDIA6, GPSM1, COPE, CKAP4, TBCB, C14orf119, NOP16, PRAF2, TRMT61A, RUVBL1,
TBL3, SERP2, C11orf68, NCLN, NIPSNAP1, TOMM34, TPRA1, NFKBIL1, SNAP47, TARS1, TBCC, MRPL14, ITPA, RER1, PPP4C, RPL14P1, DPH2, NACC1, PYCR1, HIRA, SNRPB, POLR3H, CNP, SURF4, PPP5C,
EEF1B2, TRIM28, DCTD, HPS6, ELP6, ILF2, GNB1L, STIP1, PGAP6, NMRAL1, ERCC2, SDF4, GPANK1, SAC3D1, TCTN3, U2AF2, MRPS12, TPI1, THAP11, FKBP10, EIF3B, EIF2S2, JTB, POMGNT2, GTF2F1,
NUDT11, RPLP1, SSNA1, CCT8, TMEM240, ALG3, PLIN3, ZNF787, MAP6D1, B9D1, NAB2, ADPRS, B4GALT3, BCAT2, PUS3, TMEM187, ARHGAP39, GJD3, TIGD5, DEPDC7, ZNF628, AHSA1, SZRD1, SRPRB, TUFM
